GO term: gamma-tubulin complex localization to cytoplasmic side of mitotic spindle pole body
Species: Saccharomyces cerevisiae S288C
Database: Gene Ontology annotations
Description: Any process in which a gamma-tubulin complex is transported to, or maintained in, a specific location at the cytoplasmic side of the mitotic spindle pole body.
Identifier: GO:0110121
Parent terms: is a gamma-tubulin complex localization to mitotic spindle pole body
Aspect: biological process
Evidence codes: IPI physical interaction

Genes annotated directly (1):
- SPC72 (gamma-tubulin complex subunit SPC72): involved in, IPI with gamma-tubulin small complex PMID:9670012; IPI with SPC97 PMID:9670012; IPI with SPC98 PMID:9670012
